Organism: Homo sapiens
Source: LncTarD

Positively regulated targets (1):
- NOTCH1 (notch receptor 1): T-cell acute lymphocytic leukemia, interact with protein, cell proliferation(+); PMID 26330272

Regulator (lncRNA or gene): NALT1 (NOTCH1 associated lncRNA in T cell acute lymphoblastic leukemia 1)
